nucleoside triphosphate adenylate kinase activity
Danio rerio, Gene Ontology annotations

Catalysis of the reaction: nucleoside triphosphate + AMP = nucleoside diphosphate + ADP.

Identifier: GO:0046899
Synonyms: nucleoside triphosphate-adenosine monophosphate transphosphorylase activity; nucleoside-triphosphate-adenylate kinase activity
Parent terms: is a phosphotransferase activity, phosphate group as acceptor; is a nucleobase-containing compound kinase activity
Aspect: molecular function
Evidence codes: IBA biological aspect of ancestor; IEA electronic annotation

Genes annotated directly (1):
- ak3 (adenylate kinase 3): enables, IEA; IBA
